ZNF251 (zinc finger protein 251)
Homo sapiens, ChEA3, GTEx co-expression library

Content: the 300 genes whose expression follows the factor's most closely across GTEx samples

Co-expressed genes (300):
POGZ, ZNF767P, PNISR, CCNL2, ZNF528, LUC7L3, DMTF1, SUN1, PLCG1, ZNF418, GOLGA8A, ZNF83, ZBTB46, DDX17, CROCCP3, MRNIP, SNRNP70, ZNF133, TSC1, ZNF37BP, MTA1, CIRBP, OSGEP, LENG8, TNRC6A,
ZNF248, ATN1, RUNX1T1, ZNF135, LUC7L, NKTR, TPCN1, ARVCF, TIA1, ZRANB2, PHF2, ZNF638, SEPTIN7P2, TRIM52, MSANTD2, ZNF875, NR2C1, TRMT9B, SH2B1, MICAL3, ARMCX4, CPLANE1, CREBZF, TSC2, ZNF493,
ZSCAN26, TBCD, RXRB, SRSF5, GFOD3P, TLE2, SLC25A27, MTERF2, CEP95, DTX3, ZNF781, TUBGCP6, ABCD4, ZFP2, ZNF793, C2CD5, MAP3K12, MTERF4, ANKS3, ZSCAN30, PRORP, RBFOX2, ZBED8, EZH1, EPM2AIP1,
ARGLU1, UCKL1, MORN1, LINC01772, ERCC3, SPG7, SLC26A10P, RBM25, ZNF662, KIAA1614, PAXBP1, MAN2C1, UPF3A, AMT, ZNF177, THOC1, RBM5, ZNF606, PSMA3-AS1, PRPF3, HNRNPA1L2, SRSF11, METTL3, LINC01089, CAPRIN2,
HECTD4, CABIN1, ANKS6, EXD3, ZNF182, KMT2A, ZNF175, CCDC66, AFG3L1P, ZNF354B, KLHL3, ZNF334, ZBED5, MCF2L, ZNF596, PHC1, ZNF559, ZNF577, PLCB4, TMEM120B, ZNF549, ZNF337, KLHDC1, INTS11, RTEL1,
PAN2, ZNF540, PRPF39, ING5, RHOT2, ZNF76, MXD4, SYNE1, TTC14, CLK4, KMT5B, ZNF471, SEC31B, SENP7, SUPT7L, ZNF521, SPIN3, ZNF780B, AKT2, MATCAP1, WDR33, TSPAN9, GPRASP1, ZNF605, SH3BP5-AS1,
ZMAT1, SFSWAP, MTCL2, INPP5E, RAD51-AS1, LINC00667, WDR19, RNPC3, PI4KB, SKI, POLI, TRIM3, GIGYF1, ZNF532, WSCD2, SENP6, DPH7, NPDC1, TMEM50B, AHSA2P, ZNF211, CPSF6, U2SURP, MRPS25, SMARCC2,
AGAP6, EXOSC10, RBFADN, MUTYH, RING1, PNN, ZNF599, ZBTB4, NYNRIN, ZNF514, TUBE1, ZNF585B, RBM39, BRICD5, GOLGA8B, NPEPL1, KHDC4, NISCH, TAS2R14, ZNF302, PDE6C, IDUA, ZNF347, ZNF34, HSF4,
PER3, ZNF862, ZNF529, ARHGEF7, RGS11, CCNT2, ZNF439, DAB2IP, DOP1A, WBP1, L3MBTL1, ZNF512, LUC7L2, CRAMP1, ZDHHC17, CDON, ZNF280D, SRRM1, PLCG1-AS1, STARD4-AS1, REV1, POU6F1, SETD5, LINC02145, ZNF140,
ZNF732, MZF1, PTPRS, TLL1, RIC3, IL11RA, TTC28-AS1, NPHP3, CDK9, PSMA5, PLXNA3, CROCC, NEURL4, PRCD, PCDHA2, KLF3-AS1, RBM6, WDR27, DGKE, RTL5, FLYWCH1, TAF1C, NFIA, TRPC1, NINL,
CEP290, PRKRIP1, NICN1, ZNF300, PRRT2, CDH24, CLK1, HNRNPDL, CRYGS, BBS1, PDE1A, ZNF790-AS1, KCNC3, NEIL1, TMEM147-AS1, ZNF37A, CDK13, DDX56, STX16, AKAP8L, ZNF436-AS1, TOMM22, CCDC57, MAML1, ABCA11P,
NPIPA1, ZNF528-AS1, KRABD4, KPNA5, GRM6, MAB21L1, NRIP2, ZNF75A, ZNF519, LINC00304, ZNF660, ZNF783, CELF6, PKD1, LTBP3, PSME3, ALS2, ZNF32-AS1, GATAD1, TBC1D14, COL27A1, MAPK8IP3, IFT140, LAS1L, SLC35F4
